Organism: Xenopus laevis
Source: Alliance of Genome Resources disease annotations
Evidence codes: IEA electronic annotation

Associated genes (2):
- agxt.S (alanine--glyoxylate and serine-- pyruvate aminotransferase S homeolog): implicated via orthology, IEA based on AGXT (Hsa)
- agxt.L (alanine--glyoxylate and serine-- pyruvate aminotransferase L homeolog): implicated via orthology, IEA based on AGXT (Hsa)

Disease: primary hyperoxaluria type 1
A primary hyperoxaluria characterized by failure to transaminate glyoxylate resulting in accumulation of calcium oxalate in various tissues that has material basis in homozygous or compound heterozygous mutation in the AGXT gene on chromosome 2q37.3.
Identifier: DOID:0111670
Synonyms: alanine-glyoxylate aminotransferase deficiency; glycolic aciduria; Hepatic AGT Deficiency; HP1; Oxalosis 1; oxalosis I
Parent terms: is a primary hyperoxaluria
